Organism: Homo sapiens
Source: Enrichr library PFOCR Pathways 2023
Set type: genes read from a pathway figure of a published paper
Resource: https://pfocr.wikipathways.org/

Genes (11):
PTEN SMAD1 BMPR2 MTOR TSC2 TSC1 SMAD5 ROR2 APC DEPTOR RHEB

Gene list: PMC4632006 F1
Study: PMC4632006
